Set: IGFBP1 DKK1 positive cells in Placenta
Species: Homo sapiens
Database: Enrichr library Descartes Cell Types and Tissue 2021
Set type: marker genes of a cell type
Resource: https://descartes.brotmanbaty.org/bbi/human-gene-expression-during-development/

Genes (123):
ADAMTS4, ADAMTS8, ADGRG2, ADRA2C, ALDH1A3, AOX1, APOD, BRINP2, C11orf86, C11orf96, C1R, CAB39L, CACNB2, CD248, CD82, CFD, CHI3L2, CHRD, CHRDL1, CILP, CNR1, COL4A4, COX7A1, CPXM1, CRLF1,
CTSK, CYP1B1, DIRAS2, DKK1, DPP6, DPYD-AS1, EEF1A1P5, ENTPD3, F2RL2, FOXL2, GALNT13, GAS1, GGT5, GLB1L2, GPR176, GRIA3, H4C11, HEPH, HMGB1P31, HOXA7, HOXD10, HSD11B1, HSPB6, HTR2B, IGFBP1,
IGFBP2, IGFBP4, IGFBP5, IGFBP6, IGSF10, IL1A, IL33R, ING1, ISLR, KCND2, LEFTY2, LGALS1, LINC00707, LRRC15, LRRN4CL, LUM, MAOB, MEDAG, MEGF10, MELTF, MFGE8, MOV10L1, MXRA8, NDP, NPR3,
NR1D1, NTRK1, OMD, OSGIN2, OSR2, P4HA3, PARM1, PCDH20, PCDHB16, PCDHB4, PCSK1, PEMT, PGR, PHYHIP, PLPP1, POLR1F, PRL, PROK1, PRR15, PZP2P, RAMP1, RBP1, RGS17, RGS2, RORB,
ROS1, S100A3, SCARA5, SDC3, SHISAL1, SPOCK1, SSC5D, STAC2, SULF2, TEX26-AS1, THY1, TIMP1, TMEM132C, TMEM45A, TNFRSF8, TRPC4, TSBP1, WDR86-AS1, WNT4, WNT5A, WT1, WT1-AS, ZNF584
